Organism: Homo sapiens
Source: miEAA, miRTarBase mature

microRNAs (1):
- hsa-miR-595

microRNA set: PARD6A
